very long-chain fatty acid biosynthetic process
Macaca mulatta, Gene Ontology annotations

The chemical reactions and pathways resulting in the formation of a very long-chain fatty acid. A very long-chain fatty acid has an aliphatic tail containing more than 22 carbons.

Identifier: GO:0042761
Synonyms: very-long-chain fatty acid anabolism; very-long-chain fatty acid biosynthesis; very-long-chain fatty acid biosynthetic process; very-long-chain fatty acid formation; very-long-chain fatty acid synthesis
Parent terms: is a very long-chain fatty acid metabolic process; is a fatty acid biosynthetic process
Aspect: biological process
Evidence codes: IBA biological aspect of ancestor; IEA electronic annotation; ISS sequence or structural similarity

Genes annotated directly (7):
- ELOVL1 (ELOVL fatty acid elongase 1): involved in, IEA
- ELOVL4 (ELOVL fatty acid elongase 4): involved in, IEA; IBA; ISS
- ELOVL5 (ELOVL fatty acid elongase 5): involved in, IEA; IBA
- HACD1 (3-hydroxyacyl-CoA dehydratase 1): involved in, IBA
- MED8 (mediator complex subunit 8): involved in, IEA
- TECR (trans-2,3-enoyl-CoA reductase): involved in, IEA; IBA
- TECRL (trans-2,3-enoyl-CoA reductase like): involved in, IBA

Genes annotated directly: involved in, IBA; IEA (7):
- HACD4 (3-hydroxyacyl-CoA dehydratase 4)
- HACD2 (3-hydroxyacyl-CoA dehydratase 2)
- ELOVL7 (ELOVL fatty acid elongase 7)
- HACD3 (3-hydroxyacyl-CoA dehydratase 3)
- ELOVL6 (ELOVL fatty acid elongase 6)
- ELOVL3 (ELOVL fatty acid elongase 3)
- ELOVL2 (ELOVL fatty acid elongase 2)
